nhr-76 (Nuclear hormone receptor family member nhr-76)
Caenorhabditis elegans, ChIP-Atlas target genes

Method: ChIP-seq peaks within 1 kb of the transcription start site, averaged over public experiments; at most 1,000 genes are listed

Genes ranked by mean peak score (287):
Y57G11C.8, C26H9A.3, Y80D4G.2, clec-9, frm-5.2, F39E9.14, C55C3.8, srz-32, acdh-9, F28A10.13, cdc-48.1, Y62E10A.3, nhr-79, K08D8.6, K08D8.1, clc-23, srv-21, trf-2, Y57G11C.1130, egas-1, C43G2.3, C53C11.4, C03B1.10, srbc-3, srt-28,
C24B9.3, mog-4, Y71A12B.12, fbxa-75, Y71F9AR.2, ZK1053.2, rpl-35, sre-47, rpl-3, srw-82, R09E12.9, bris-1, srh-246, cutl-2, C04F12.7, iff-2, F54C9.14, pck-2, disl-2, T24G10.2, Y47H10A.4, afmd-1, rpl-15, K11H12.8, K11H12.1,
T27A8.7, ugt-24, C49A9.6, snt-5, rpl-18A, Y17G9B.5, F21C10.10, panl-2, R155.3, acs-7, din-1, cyc-2.1, rgs-8.2, ZK1320.9, fbxb-58, M7.12, ska-3, rps-12, arp-1, T01G1.4, tasp-1, rnf-113, K01G5.10, ins-39, ZK1248.17,
H41C03.3, puf-9, atat-2, nhr-205, pkg-2, slrp-1, act-4, set-21, rpl-7A, pgm-3, srsx-38, lgc-42, dkf-2, rgs-8.1, rps-15, egg-5, F36A2.9, C04C11.25, epg-9, atg-2, F55H12.2, Y57A10A.14, tric-1B.1, rpl-11.2, acr-12,
T10B5.7, fbxa-32, plpp-1.3, ZK550.6, eelo-2, F26D10.13, sec-61.G, rpl-12, lin-54, F32D8.7, F32D8.13, tag-340, nhl-2, snf-7, cka-2, Y50D4B.4, C41G7.15, rps-23, dpm-3, spcs-3, K12H4.5, K12H4.3, efa-6, set-16, drr-2,
cox-5A, ulp-2, tyr-5, usp-14, mig-5, cct-1, vha-1, sqv-3, Y50D4B.2, clec-47, F47G4.4, eef-1G, ctf-4, F48G7.4, cest-2.2, vig-1, lgc-43, cdk-7, sto-5, dyla-1, F31A3.3, nlp-4, cmtr-1, K09C4.1, F59C6.18,
his-37, C50F4.6, ntl-11, cox-6B, nduc-2, Y71H2AM.20, ttc-39B, C32D5.14, ntl-2.1, pmp-2, pmk-2, Y51B9A.5, F44E7.4, ppm-2, pac-1, abf-6, abf-5, rps-20, ekl-4, Y39B6A.43, nhr-14, col-144, tba-2, kel-3, clec-189,
cdk-5, C47B2.2, vha-8, C17H12.2, cyp-14A5, seip-1, pcyt-2.1, R04B5.5, F36A2.7, prp-19, emb-1, K10D2.5, nhx-5, egl-4, fat-3, serp-1.1, pgph-3, pgph-2, wip-1, larp-1, ftt-2, T26A8.4, pdtf-1, str-52, srbc-20,
T13G4.4, wee-1.3, Y53C12A.6, Y53C12A.11, VF13D12L.3, F55A11.6, F17E5.2, icd-2, rpl-22, ify-1, nhr-58, his-42, F08G2.4, C01A2.6, nhr-68, H12C20.7, nhr-42, sec-15, gcy-33, cpr-9, C28G1.2, swsn-3, cdk-14, Y38E10A.24, Y38E10A.22,
arrd-19, T24D3.2, F35F10.1, sma-9, cash-1, Y56A3A.33, rps-28, Y41D4B.4, F21F3.7, F44E5.4, ZC506.1, rpn-3, hsp-110, F55H12.7, C33A12.19, tba-1, cyp-33C4, cox-5B, K08E7.8, unc-85, Y105C5A.1272, Y105C5A.1268, vha-15, elk-2, fmo-5,
epg-7, cbp-1, F46H5.2, tim-1, let-70, klc-1, fbxa-90, efl-1, cnk-1, atg-7, Y75B8A.23, F28C10.3, mgrn-1, pud-2.2, pud-1.2, pud-1.1, Y1A5A.1, C36E8.6, zip-9, pud-2.1, F17C11.26, vha-12, C34C12.8, sto-4, spc-1,
B0284.3, pqn-51, acox-1.3, K11D12.14, unc-112, F16B4.4, trap-3, sec-61.B, kin-14, fbxa-221, unc-82, cpz-1
